Organism: Homo sapiens
Source: HGNC gene groups

Members (14):
ANAPC7, ANAPC5, ANAPC10, CDC23, CDC16, ANAPC4, ANAPC13, ANAPC15, CDC26, ANAPC2, ANAPC1, ANAPC16, CDC27, ANAPC11

Gene group: Anaphase promoting complex (ANAPC)
This article refers to the cell-cycle regulatory complex, APC/C. For the tumor suppressor APC, in which mutations lead to colon cancer, see Adenomatous polyposis coli.  Anaphase-Promoting Complex (also called the cyclosome or APCC is a large complex of 11-13 subunit proteins, including a cullin (Apc2) and RING (Apc11) subunit much like SCF. Other parts of the APC/C still have unknown functions, but are highly conserved.   It was the discovery of the APC/C (and SCF ) and their key role in eukaryotic cell reproduction that established once and for all the importance of ubiquitin -mediated proteolysis in eukaryotic cell biology. Once perceived as a system exclusively involved in removing damaged protein from the cell, ubiquitination and subsequent protein degradation by the proteasome is now perceived as a universal regulatory mechanism for signal transduction whose importance approaches that of protein phosphorylation.  In 2014, the APC/C was mapped in 3D at a resolution of less than a nanometre, which also uncovered its secondary structure. Researchers have claimed this finding could transform the understanding of cancer and reveal new binding sites for future cancer drugs. References: PMID:22084387.
Identifier: HGNC group 402
